RTN1
Saccharomyces cerevisiae, YeastEnrichr library PPI Hubs BioGRID 2018

Set type: interaction partners of the named gene

Genes (75):
BFR1, CBR1, CDC19, COQ9, COX20, DHH1, DPM1, DSN1, ECM29, ENO2, ERG1, ERG11, ERG6, ERG9, HAT2, HEK2, HMG2, HMT1, HOG1, HSP104, HSP82, IXR1, KAP123, LNP1, LSP1,
MMS22, MYO1, NCP1, NDC1, NUR1, PDR5, PEP4, PEX29, PEX30, PIL1, POM33, POM34, PSG1, PTC7, PUF2, PUF3, PXA2, RCK2, RDL1, RPN1, RPN10, RPN11, RPT5, RTN1, RTN2,
SAC1, SAM50, SBH1, SBP1, SCS2, SEC10, SEC6, SEY1, SIR2, SMT3, SPT21, SRO9, SSA1, SSA2, SSB1, SSC1, SSE1, TOF2, TOM1, UBC, UBP8, YET3, YIP3, YOP1, YPT1
